Creb1 (cAMP responsive element binding protein 1) (part 5 of 5)
Mus musculus, UniBind robust binding sites

Method: ChIP-seq peaks with a well-placed motif match, within 1000 bases of a transcription start site; from most of the collection's experiments

Genes with a site, most supported first, continued:
Hoxd8 Nckap1 Fam171b Gm52948 Btbd18 ENSMUSG00000097187 Ptprj Acp2 ENSMUSG00000086206 Arhgap1 Zfp408 Accs Iftap Prr5l Gm13905 Gm13869 Cd59a Mettl15 Katnbl1 D330050G23Rik Gm28183 Thbs1 Inafm2 Gm14137 Itpka
Tyro3 ENSMUSG00000065083 Golm2 Gm14019 Trim69 ENSMUSG00000081219 Slc30a4 Gm29010 Zc3h8 Chchd5 Il1a ENSMUSG00000086637 Smox 4930545L23Rik Ankef1 Gm36967 Btbd3 Gm11759 Thbd Zfp1001 Abhd12 Sdcbp2 Nol4l Dnmt3b ENSMUSG00000079000
Ahcy Tgif2 5730471H19Rik Mtcl2 Lbp Gm11454 Fitm2 ENSMUSG00000053353 Slc12a5 Slc35h1 Sulf2 Prex1 Gm11476 Zfp217 Pfdn4 Gm16796 Pck1 Gnasas1 ENSMUSG00000098342 ENSMUSG00000098535 Gm14410 Taf4 4921531C22Rik Dnajc5 Samd10
Gm17308 Pkia Slc10a5 Gm38303 Chmp4c Armc1 Dnajc5b ENSMUSG00000048106 Cpb1 Gm29137 Gm43672 Gm37136 Pld1 Mecom Zmat3 Gm37123 Usp13 Gm38274 Pcdh18 Gm37199 Gm5103 ENSMUSG00000102510 Foxo1 Nbea Gm26671
1700007F19Rik ENSMUSG00000104586 P2ry1 ENSMUSG00000102564 B430305J03Rik Gm34240 Gm26850 Gm37131 Shox2 B3galnt1 Gm24150 Pdgfc Gm26771 Sh3d19 Fcrl2 Bcan Sema4a Gm37584 ENSMUSG00000105204 Entrep3 ENSMUSG00000086718 Pbxip1 Slc27a3 Selenbp1 Rfx5
Golph3l Gm42671 Tars2 BC028528 Fcgr1 ENSMUSG00000095701 ENSMUSG00000064796 Terc Ankrd34a Pias3 Acp6 Phgdh Ttf2 Slc22a15 Ngf ENSMUSG00000085754 ENSMUSG00000104973 Gm43585 Inka2 Wdr77 Atp5pb Gm42890 ENSMUSG00000087357 Slc35a3 Gm29736
4930455H04Rik Ptbp2 Rwdd3 Tram1l1 Gm42514 Elovl6 Gm35986 Mir1895 ENSMUSG00000097911 Dnajb14 Dapp1 Adh7 Gm16559 Unc5c ENSMUSG00000089737 4930503B20Rik Gm42647 Gm38139 Negr1 ENSMUSG00000085084 Cyp7a1 Tox Ca8 Runx1t1 Necab1
Decr1 Mmp16 Mms22l Gm11903 Epha7 ENSMUSG00000087049 Rngtt Gm11934 Gm12366 Aco1 Enho Gm12406 Reck Glipr2 Col15a1 Pgap4 Fktn Ctnnal1 Tmem245 Ugcg Rnf183 Bspry Mir455 Atp6v1g1 Tmem268
Tnc Lurap1l Zdhhc21 Ccdc171 Cntln Acer2 Gm13284 Gm49890 Wincr1 Gm12609 Gm12655 ENSMUSG00000052767 Nfia Tm2d1 ENSMUSG00000088548 Gm12681 Cachd1 Gm12793 Prkaa2 Plpp3 Tmem59 Tceanc2 Lrrc42 Ift25 Dmrta2
Elavl4 Gm24045 ENSMUSG00000028698 ENSMUSG00000086417 St3gal3 Ebna1bp2 Cfap57 Gm12868 Svbp AU022252 Mfsd2a ENSMUSG00000086443 Bmp8b Eva1b Trappc3 Rnf19b 1700086P04Rik ENSMUSG00000084869 Ptafr Map3k6 ENSMUSG00000086850 Fuca1 Tcea3 1700037C06Rik Gm13001
Eif4g3 Pla2g5 ENSMUSG00000092909 Arhgef10l ENSMUSG00000103366 Casp9 Pdpn Zfp984 Gm20707 Masp2 Clstn1 Gm13067 ENSMUSG00000082140 Tnfrsf9 Gm13645 Cfap74 Mmp23 Vwa1 Aurkaip1 Ttll10 Gm13648 Gatad1 Cdk14 Steap1 Abcb4
Pclo Cacna2d1 Sema3c Gnai1 Lrrc17 Armc10 Kmt2e Srpk2 ENSMUSG00000105987 Chpf2 Smarcd3 Galntl5 Gm22656 1700096K18Rik Mapre3 ENSMUSG00000106229 Emilin1 Ppm1g ENSMUSG00000088514 ENSMUSG00000096091 Spon2 Nicol1 Poln Haus3 Gm43458
Hgfac Cfap184 Evc2 Nsg1 Gm43181 Cd38 Gm43183 Gm42983 Gm43177 Pcdh7 4932441J04Rik ENSMUSG00000106205 Klhl5 Nsun7 Gm42569 Snora26 Dancr Gm43416 Fip1l1 Gm42575 Gm42802 Clock Gm7467 Cracd ENSMUSG00000103529
Ugt2b36 Gm42796 Rufy3 Slc4a4 Albfm1 Mthfd2l Gm43144 Prkg2 2310034O05Rik Mir5619 Pkd2 Lrrc8c Tgfbr3 Glmn Rpap2 Gfi1 ENSMUSG00000090030 Gm9850 Pcgf3 ENSMUSG00000106028 Chfr Pxmp2 Gm43119 Gm43335 Ssh1
Svop Acads ENSMUSG00000086849 Gm43785 Gm10390 Sdsl Dtx1 Oas2 Gm42917 Gm42866 Pheta1 Gm15842 Rhof Bcl7a ENSMUSG00000087336 Abcb9 Arl6ip4 Sbno1 ENSMUSG00000099144 Gm32585 Phkg1 Eif4h Cldn3 Wbscr25 Ift22
ENSMUSG00000106237 Gm36266 Nyap1 6330403L08Rik ENSMUSG00000098690 Sdk1 Foxk1 Fbxl18 Gm43397 ENSMUSG00000097287 Rnf6 Flt1 Pomp Gm24105 ENSMUSG00000105790 Tex26 Fry Col1a2 Gm43921 Sgce Peg10 1700019G24Rik Mios Tspan12 Gm30270
Gm22267 ENSMUSG00000043340 Gm42547 Gm17172 Smo Mir29b-1 Mir29a Akr1b7 Gm13860 1700065J11Rik Ptn Zc3hav1l Dennd2a Dennd11 Trbv1 Gm38276 Tcaf2 Gm25283 ENSMUSG00000092928 Fam221a Pals2 Gm6559 Hoxa7 ENSMUSG00000108060 9130019P16Rik
Gm25260 Serbp1 St3gal5 Atoh8 Kcmf1 Lbx2 Gm44287 Mob1a B230319C09Rik Cyp26b1 ENSMUSG00000072950 Tprkb Nat8f1 Tgfa Gm44036 D6Ertd527e Gm5577 ENSMUSG00000108010 Uroc1 Gm44117 Nup210 Fbln2 Wnt7a ENSMUSG00000108804 Suclg2
Gm20696 Eif4e3 Gxylt2 Pdzrn3 Setmar Gm44079 Tmem40 Rpl32 Snora7a Gm44103 Gm18485 Zfp422 Cxcl12 Ankrd26 Ccdc77 Il17ra Gm4651 Slc6a12 Apobec1 C1s2 Atn1 Gm45234 Eno2 P3h3 Ptms
ENSMUSG00000055818 Tead4 Tulp3 Gm26770 Clec2i 2310001H17Rik Gm47861 Bcl2l14 Plbd1 Rerg Pik3c2g Gm30784 ENSMUSG00000107839 Gm31108 ENSMUSG00000072677 Sox5os3 Bcat1 Kras Gm15706 Rassf8 ENSMUSG00000085355 Nlrp12 Pira13 Zfp28 Zim1
Ube2m Sult2a8 Zfp541 C5ar2 Gm29443 Gng8 ENSMUSG00000108807 Rtn2 Clasrp Apoc1 Gm16174 Ceacam19 Rpl7a-ps8 Gm4598 Ceacam1 Hnrnpul1 Gm44641 Zfp60 Zfp850 Eid2 Ccer2 Rasgrp4 Catsperg1 2200002D01Rik Zfp383
Zbtb32 Ffar2 Gm12756 ENSMUSG00000074903 Etfb Etfbl Ctu1 Irf3 Bcl2l12 Snord35b Dkkl1 Lin7b Gys1 Ruvbl2 Nucb1 Cyth2 Gm45444 Odad1 Gm45442 Misfa Zdhhc13 Asb7 Lins1 Gm44668 ENSMUSG00000109329
Gm44946 ENSMUSG00000109028 ENSMUSG00000108427 Gm7580 Gm44639 Rlbp1 Gm45718 Sh3gl3 Gm45089 Ctxnd1 AI314278 Gm15416 Gm15635 Or2at4 Rnf169 Ppme1 C2cd3 ENSMUSG00000099137 Trim34a Trim3 ENSMUSG00000086414 Gvin2 Nlrp10 Akip1 Calcb
Rps15a Gm44652 Itpripl2 Gde1 Pdzd9 ENSMUSG00000108935 Mosmo ENSMUSG00000097343 Sbk1 Itgal Mir762 Ctf1 Itgam ENSMUSG00000108596 Adam12 Utf1 Mir202 ENSMUSG00000085354 Mir7686 Paox Gm44776 Slc10a2 Gm44784 9530052E02Rik Col4a1
Col4a2 ENSMUSG00000084783 F7 Upf3a Arhgef10 Xkr5 Nek5 Kat6a Sfrp1 Gm30692 ENSMUSG00000109237 Fgfr1 Ash2l Gm45411 Adrb3 Wrn ENSMUSG00000110367 Trmt9b AI429214 Tusc3 Zdhhc2 Ing2 ENSMUSG00000074357 E030037K01Rik Vegfc
ENSMUSG00000109899 Gm24580 Klhl2 Csgalnact1 Hapln4 Crlf1 Rex1bd Fam32a Hmgxb4 Zfp827 Gm30329 ENSMUSG00000109587 Gipc1 Samd1 Dcaf15 Podnl1 Gm50464 Calr ENSMUSG00000087685 ENSMUSG00000110386 ENSMUSG00000090043 ENSMUSG00000098534 Brd7 Ces1d Ces1e
Amfr Cpne2 Gm7418 Dok4 Adgrg5 ENSMUSG00000110661 Cdh11 Hsf4 Fhod1 Ripor1 Agrp Gfod2 Nrn1l Gm45795 Mtss2 Fcsk Bcar1 Bco1 A330074K22Rik Foxc2 Slc7a5 ENSMUSG00000074052 Cbfa2t3 Gm45893 ENSMUSG00000065915
Dpep1 Spire2 Rhou Rab4a Arv1 Ttc13 Trim67 Egln1 Ntpcr Kcnk1 Gm26759 Gm31718 Gm10719 Mmp12 Mmp8 Mmp27 Maml2 Gm47154 Chordc1 S1pr5 Tmed1 Angptl8 Plppr2 Dpy19l1 Gm47772
Jam3 Gm27240 Pknox2 Esam Gm48710 ENSMUSG00000110981 Gm36435 ENSMUSG00000060380 Gm47205 Treh Tmem25 Gm48702 Bace1 A830035O19Rik Gm47198 Nxpe4 Nxpe1-ps Nnmt Ncam1 Exph5 Mpi Sema7a Insyn1 Parp6 Larp6
ENSMUSG00000111147 ENSMUSG00000111180 Anp32a Coro2b ENSMUSG00000095892 Rbpms2 Mir3109 Gm47233 Gm27255 Prtg Pigb Pigbos1 Tmod3 Tmod2 Gclc Gsta1 Mei4 Hmgn3 Gm29054 Elovl4 Gm39388 ENSMUSG00000056031 Me1 A330041J22Rik Tbx18
Nt5e Gm10634 Mthfsl 4930524O08Rik Tbc1d2b Zic1 Plscr4 Plod2 B430319G15Rik Gm29395 Chst2 Gm37805 Paqr9 Pcolce2 Gm16127 Spsb4 Ryk Inhca Uba5 Acad11 Pcbp4 Iqcf1 ENSMUSG00000102300 Hyal2 Gm9917
Inka1 4930447F24Rik Usp4 Gm24259 Nckipsd Gm42432 Mir6236 Rp31-ps19 Cmtm7 Acaa1a 5830454E08Rik Gm39460 Gm47097 Vipr1 Lyzl4 Zbtb47 Gm47111 Ccr1 Shroom4 Prickle3 B630019K06Rik Mid1ip1 Jade3 Zfp300 Gm37564
Ocrl Apln Gpr119 Rtl8c ENSMUSG00000058932 Zfp275 Renbp Atp6ap1 Mpp1 Tbl1x Pcyt1b Stard8 Il2rg ENSMUSG00000092463 Rps4x Phka1 Chic1 Taf9b ENSMUSG00000093916 Armcx2 Bhlhb9 Mid2 Fgd1 Hsd17b10 Kdm5c
Kantr Ubqln2 Kctd12b Nbdy ENSMUSG00000109128 Prdx4 Mbtps2 Rps6ka3 Map3k15 Adgrg2 Pir Asb11 Tlr7 ENSMUSG00000079671 Sulf1 Gm38319 Xkr9 Pkhd1 Tram2 Gm28287 ENSMUSG00000101514 Gm3052 Mir5103 ENSMUSG00000102336 Arhgef4
Smim39 1110002O04Rik Gm38049 Lman2l Gm42417 Gm33533 Il1r2 Il1rl1 Mrps9 Gm26352 Gm8307 Dnah7b 9330175M20Rik Ormdl1 Pms1 Gm28778 Hecw2 4930444A19Rik ENSMUSG00000061863 ENSMUSG00000104310 Gm18829 Gm11576 ENSMUSG00000103215 ENSMUSG00000088973 Pard3b
Ino80d Ino80dos ENSMUSG00000100437 Plekhm3 Gm16076 Gm28818 Marchf4 Mir1928 Prkag3 Inha Rnf228 Mogat1 ENSMUSG00000104497 Serpine2 Gm37645 Gm38062 Gm18304 2810459M11Rik Gm37152 Gm15374 Dnajb3 Ugt1a1 Spp2 Mlph Erfe
Ift54 Twist2 Gpr35 Gm53038 Gm28404 Serpinb10 Gm28466 Mir6346 Dbi 3110009E18Rik En1 Insig2 Gm37174 Ccdc93 Cdk18 Gm28040 Golt1a Kiss1 Gm28441 Cyb5r1 Elf3 Shisa4 Phlda3 Gm37799 ENSMUSG00000104509
ENSMUSG00000097113 Gm24086 ENSMUSG00000097448 2310009B15Rik Cfhr2 Kcnt2 Pla2g4a ENSMUSG00000103238 Tsen15 Gm15479 Npl Glul Teddm2 Mir8114 Gm9530 BC034090 Fam20b Ralgps2 ENSMUSG00000101905 Gm36975 Gm38126 Serpinc1 Tnfsf4 4930558K02Rik Fmo2
Gm16587 Atp1b1 Dpt Gm32569 Gm7626 Ildr2 Rxrg Sh2d1b1 Fcgr3 Nr1i3 Vangl2 Casq1 Gm7804 Ifi205 4930527J03Rik Kif26b Itpkb ENSMUSG00000055676 Mir6904 Gm38293 Gm37431 Cnih3 Enah Gm38332 G0s2
ENSMUSG00000103867 ENSMUSG00000089392 Ccdc170 Myct1 Rgs17 Gm21321 Katna1 Gm24374 Gm48728 Samd5 ENSMUSG00000112146 ENSMUSG00000101621 Shprh Epm2a Cited2 Reps1 Il20ra Slc35d3 ENSMUSG00000092051 Myb Gm48386 Raet1e H60b Slc2a12 Moxd1
Gm9767 Tmem200a Echdc1 ENSMUSG00000110830 Rspo3 Gm26564 Frk Gm17779 Ddo Cdc40 Fig4 Ak9 5730435O14Rik ENSMUSG00000085666 Sobp 9030612E09Rik Gm47388 Grik2 ENSMUSG00000112843 Dcbld1 Rps19-ps10 Gm47644 Gm20597 Fam184a Gm47917
Fabp7 LOC100504180 Duxf3 Septin10 Sowahc Ddit4 Spock2 Vsir Slc29a3 Pcbd1 Fam241b Atoh7 Gm18777 Rtkn2 ENSMUSG00000111941 Ccdc6 Mrln Slc16a9 ENSMUSG00000037747 Gm48023 Gstt1 Derl3 Col6a1 Icosl ENSMUSG00000064317
Syde1 Tektl1 2610008E11Rik Fstl3 Cnn2 Efna2 Gamt Adamtsl5 Btbd2 Thop1 Gna15 Tle6 Gm10778 Appl2 1500009L16Rik Gm37908 Ckap4 Gm25657 Polr3b ENSMUSG00000097309 Prdm4 Ascl4 Washc3 Gnptab Anks1b
Gm24119 Rmst Cfap54 Gm18391 Mir7211 Gm47719 ENSMUSG00000112354 Gm48507 Dcn Gm19233 Lin7a Nav3 Gm28592 ENSMUSG00000112706 Gm19005 ENSMUSG00000112242 ENSMUSG00000096357 Gm38289 Tbc1d30 Srgap1 Avpr1a Mirlet7i ENSMUSG00000112237 Atp23 Ctdsp2
Stac3 Nxph4 Rdh1 Rdh16f1 Nabp2 Pa2g4 Mir6917 Ikzf4 Dnajc14 Tespa1 ENSMUSG00000081208 ENSMUSG00000084211 Slc35e4 Sec14l2 Gm11032 Ascc2 Rasl10a Gm11979 Ccdc201 4933406G16Rik Actr2 Gm12034 Vps54 Gm12052 Ppp4r3b
ENSMUSG00000086725 Prorsd1 ENSMUSG00000085165 Rhbdf1 Fgf18 ENSMUSG00000085090 Ccnjl ENSMUSG00000082750 Cdk2ap1rt ENSMUSG00000082116 Flt4 Fstl4 Csf2 ENSMUSG00000082180 Gm2a Slc36a3os Sparc Faxdc2 Gm12246 Zkscan17 4933439C10Rik Slc47a1 ENSMUSG00000085748 Lrrc75a Mmgt2
ENSMUSG00000087058 Usp43 ENSMUSG00000055134 Pik3r5 Borcs6 Trp53 Tmem102 Cldn7 Gm12317 Gp1ba Gm12320 Aipl1 Xaf1 Haspin Rilp Mir3971 Slc6a4 Ankrd13b Gm10392 Flot2 Mir7653 Vtn Gm48467 Slfn4 Chct1
Brip1 Brip1os Ppm1e Gm22534 Xylt2 Gm11542 Col1a1 Tac4 Gm11522 Hoxb13 Hoxb8 Hoxb2 Hoxb3os Cacnb1 Gm11629 Stac2 Top2a Krt222 Krtap1-5 Krtap4-25 Krt13 Jup Fkbp10 P3h4 Hspb9
Coasy Wnk4 Aoc3 Gm11618 Vat1 Mpp2 Fzd2 Nmt1 Lyzl6 Wnt9b Gm11706 Gm11715 Axin2 Rgs9 ENSMUSG00000020624 Btbd17 Cdr2l Myo15b Erln Itgb4 Cygb Dnah17 C1qtnf1 Nptx1 Gm11762
Rptoros Tepsin Ndufaf8 ENSMUSG00000085501 Sirt7 Mir6936 Gm11773 Slc16a3 Gm11774 ENSMUSG00000077830 Gm48001 2900045O20Rik Klhl29 Apob Gm48076 BC106175 Rad51ap2 Mycn Ntsr2 Kcnf1 Cpsf3 ENSMUSG00000062352 Taf1b Grhl1 Cys1
Gm47705 Rnf144a Mir6538 Trappc12 5430401H09Rik ENSMUSG00000112171 Gm19056 Gm18622 Gm47375 ENSMUSG00000077613 ENSMUSG00000112258 Gm36971 Foxg1 Gm43517 Npas3 ENSMUSG00000095590 Snx6 Gemin2 Rpl21-ps3 Gm31447 5830428M24Rik Tomm20l 4930404H11Rik Lrrc9 Gm48143
Mnat1 Cdc50b ENSMUSG00000087700 ENSMUSG00000066457 Plek2 Rdh12 Slc10a1 S2bpcox16 Synj2bp Gm17191 ENSMUSG00000091947 Ttc9 ENSMUSG00000064714 Rgs6 Acot3 Syndig1l ENSMUSG00000098423 Gm8504 Vash1 Ptpn21 Gm47132 Serpina1b Serpina3f Serpina3h Serpina3i
Serpina3k Serpina3m Serpina3n Bdkrb2 Bdkrb1 Bcl11b Eml1 Begain Dlk1 Meg3 ENSMUSG00000098990 Gm47187 ENSMUSG00000097081 Kif26a Akt1 Crip1 ENSMUSG00000104452 Gm5034 ENSMUSG00000105123 ENSMUSG00000114030 ENSMUSG00000113259 Akr1c20 Gm35413 Gm47514 Gli3
ENSMUSG00000097806 Zkscan4 Mir1983 ENSMUSG00000105839 4930557F10Rik 4930586N03Rik C230035I16Rik H4c6 H1f2 H2ac4 H3c2 ENSMUSG00000106203 H1f1 Trim38 Gm11341 Gpld1 Agtr1a Irf4 A530084C06Rik Serpinb6b Gm11383 Slc22a23 Gm47152 Gm47151 Gm48763
Gm29458 Gm46411 ENSMUSG00000103789 ENSMUSG00000114866 Ofcc1 ENSMUSG00000114662 Cd83 Gm34466 Gm47460 Cap2 ENSMUSG00000114752 A330033J07Rik Susd3 Tes3-ps Ogn S1pr3 Shc3 Prelid1 Dbn1 Cxcl14 Gm48441 Kif27 Gas1 Gm48488 Gm48500
ENSMUSG00000114663 Zfp1008 ENSMUSG00000095020 ENSMUSG00000113257 Gm47585 Gm47417 Slc35d2 Med10 D030007L05Rik Tppp Gm15912 Lrrc14b Gm5626 Erap1 ENSMUSG00000114639 ENSMUSG00000114372 ENSMUSG00000089940 Cmya5 Bhmt AW495222 Gm15907 Pde8b F2rl1 Fam169a ENSMUSG00000097932
ENSMUSG00000092116 Marveld2 Ccdc125 Gm54655 Gm47851 Nln Sgtb ENSMUSG00000114422 Gm24527 Lrrc70 AI197445 ENSMUSG00000098836 ENSMUSG00000099323 ENSMUSG00000114307 Gm38397 Map3k1 Gm48876 Il31ra Mcidas ENSMUSG00000093072 Itga1 Gm49395 ENSMUSG00000094634 Cfap20dc 4930455B14Rik
Gm48857 Zfp503 Polr3a Gm47920 Anxa11 ENSMUSG00000114349 Gm49616 Gm48004 Dcp1a Nt5dc2 Ldb3 Gpr15lg Ptger2 4930447J18Rik Tep1 Gm26782 Klhl33 Rnase2a Tppp2 Gm49076 Arhgef40 Gm16617 Or5au1 Trav12-2 Trav5-2
Slc7a7 ENSMUSG00000040840 Gm8894 Dhrs4 Psme1 Rabggta Gm16573 Ska3 Mrpl57 ENSMUSG00000090881 Phf11a ENSMUSG00000114948 Arl11 Gm5802 ENSMUSG00000114571 ENSMUSG00000087652 Scara5 Scara3 Chrna2 Trim35 1700001G11Rik ENSMUSG00000057913 ENSMUSG00000093744 Gm20667 Mir6950
ENSMUSG00000114446 Bmp1 Rubcnl Slc25a30 Gm9275 Pcdh9 Gm41231 Tbc1d4 Gm31072 1700100I10Rik Gpc5 C6 Gdnf Slc1a3 Ugt3a2 Ugt3a1 Il7r Spef2 ENSMUSG00000115151 Mir7212 Fbxl7 Ankrd33b Snord123 Sdc2 Cox6c
Rgs22 Gm34150 Gm35019 Gm24789 Gm49786 Cthrc1 ENSMUSG00000084562 Rims2 Gm24751 Rspo2 Utp23 Ccn3 Has2 Gm7691 Khdrbs3 Mir151 Ptp4a3 Ly6d ENSMUSG00000116380 Gm37042 Ly6a Gm3454 9030619P08Rik Rhpn1 Gm9568
Sack1h Iqank1 Smpd5 Apol9a Apol8 Gm36738 Cdc42ep1 Lgals2 ENSMUSG00000092494 Kcnj4 Gm16575 Apobec3 Pdgfb Grap2 Gm49512 Septin3 Cyp2d10 ENSMUSG00000098722 Gm49419 Cyp2d26 A4galt Phf21b ENSMUSG00000089680 Creld2 Alg12
ENSMUSG00000078847 4930588J15Rik Gm18685 Arid2 Gm41392 Slc48a1 Hdac7 Vdr Zfp641 Cacnb3 Dnajc22 Gm25897 Gm18890 ENSMUSG00000077443 1110013H19Rik Slc4a8 Acvrl1 AU021063 Gm49499 Mir1941 Krt86 ENSMUSG00000052414 Atf7 Hoxc13 Hoxc8
Hoxc4 ENSMUSG00000102297 Zfp174 Rpl39l Tvp23a Cpped1 Mrtfb Ypel1 2610318N02Rik Sdf2l1 P2rx6 Lrrc74b Slc7a4 Gm18335 ENSMUSG00000116936 Dgcr2 Gm20518 Gsc2 Rtn4r Arvcf Gm49601 Map6d1 ENSMUSG00000116913 Camk2n2 Ece2
Ephb3 Kng1 BC106179 Gm49514 Gm49518 Gm22672 P3h2 Cldn1 ENSMUSG00000116570 Gm46560 Ccdc14 Hacd2 ENSMUSG00000116840 1600019K03Rik Sema5b Gm49728 Gm23080 Fbxo40 Ndufb4 Fstl1 Nr1i2 Cfap91 ENSMUSG00000097576 Zbtb20 Usf3
Boc Mir3081 Rmp64 Gm49585 Nectin3 Dppa2 Morc1 Gm29686 St3gal6 Epha3 Rbm11 4930578N18Rik Gm49603 ENSMUSG00000088249 Atp5pf ENSMUSG00000098604 ENSMUSG00000055972 1810053B23Rik Mir802 Pcp4 ENSMUSG00000116929 Fam3b C2cd2 ENSMUSG00000116838 4930452A19Rik
Gm24794 Thbs2 Phf10 Dll1 Prdm9 ENSMUSG00000116940 Has1 Zfp820 Zfp945 ENSMUSG00000095396 Caskin1 Ndufb10 Gm16278 Neurl1b Gm49773 1700030A11Rik Mdga1 Gm50226 Gm50222 Notch3 ENSMUSG00000116414 Cyp4f17 Zfp811 Gm26693 Zfp870
Pram1 Gm20493 Tap2 H2-Ab1 C4a Ehmt2 ENSMUSG00000096022 Mpig6b D17H6S53E Gm20522 Ltb ENSMUSG00000087443 H2-T5 Gm20478 ENSMUSG00000092240 Gm20391 Trim15 H2-M6-ps H2-M2 Or5v1 ENSMUSG00000106106 ENSMUSG00000118642 Crisp2 Rcan2 1600014C23Rik
Trerf1 Trem1 Treml6 Dazl Mpnd Chaf1a Nrtn Tnfsf14 C3 Trip10 Gm46575 Gm49871 Twsg1 Epb41l3 Spdya Gm18068 Gm49880 Gm31235 Vit Prkd3 Gm37555 Gm49985 ENSMUSG00000117375 Gm11096 Rpl21-ps7
ENSMUSG00000117446 Gm30117 Ston1 ENSMUSG00000117433 Gm7400 Map3k8 4833419F23Rik Gm50096 Jcad Mkx ENSMUSG00000117356 ENSMUSG00000094334 ENSMUSG00000092097 Ankrd29 Gm49970 Hrh4 Gm29992 Gm50097 Ss18 Cdh2 Asxl3 Gm25396 Proc Camk4 ENSMUSG00000097710
Nrep Gm10549 Gm10548 Pkd2l2 Nme5 Pfdn1 Slc4a9 Gm38097 Pcdhga1 Gm37118 BC037039 Gm50397 Dpysl3 Ticam2 Cd63-ps Snx24 Prdm6 Gm50366 ENSMUSG00000118153 Gm19519 Ndst1 Mir378a ENSMUSG00000097324 Apcdd1 Gm50128
Gm26972 Rps15-ps3 St8sia3os Gm50368 Zfp532 ENSMUSG00000117992 Ccbe1 Gm15958 Gm9926 Poli ENSMUSG00000117767 Gm26202 Ark2c Gm52988 Gm37216 Gm23859 1700030N03Rik Gm7798 Mir6984 Aldh3b1 Gstp3 Carns1 Ssh3 Grk2 Top6bl
Cd248 LOC132660285 Efemp2 ENSMUSG00000117966 Fam89b Ltbp3 Vps51 Gm50198 Kcnk4 Vegfb Rcor2 Myrf Pepf Gm336 Ms4a4a Ms4a4c Gm45116 Keg1 Gm50348 Foxb2 Ostf1 Nmrk1 Anxa1 ENSMUSG00000053279 Mamdc2
Prkg1 Gm29946 Lipo3 ENSMUSG00000118513 Gm50239 Ifit1 Ifit1bl2 Slc16a12 Gm50173 Htr7 ENSMUSG00000087579 Ffar4 Cyp2c72-ps Cyp2c38 ENSMUSG00000117785 Morn4 Loxl4 Gm50194 ENSMUSG00000092250 Gm50323 Mir5114 Sema4g Kcnip2 Gm50306 Pitx3
Actr1a Trim8 Calhm2 Mir8090 1700001K23Rik Gm36339 Gm16299 Mir6715 Vwa2 Afap1l2 Hspa12a ENSMUSG00000117790 Nmt2 Acbd7 Prpf18 Upf2 Taf3 Itih2 Sfmbt2 Gm37730 Gm37811 ENSMUSG00000104106 Gm13330 Gm13346 Gm13377
Gm13387 Entpd2 Abca2 Egfl7 Dipk1b Sardh Gfi1b Gm13385 ENSMUSG00000039798 Sh3glb2 Gm14487 ENSMUSG00000075416 ENSMUSG00000084143 Ak1 Eng Niban2 Gm13523 ENSMUSG00000085742 ENSMUSG00000085463 ENSMUSG00000086904 Pbx3 Phf19 Gm13448 Gm35202 Zbtb26
Gm13556 ENSMUSG00000082931 Wdr38 ENSMUSG00000085755 Gm13467 Rbm43 Cacnb4 Rprm ENSMUSG00000087040 Gm13574 Gm13572 Ly75 Cobll1 ENSMUSG00000086881 Scn2a Gm37159 Abcb11 Klhl23 Ssb Cybrd1 Itga6 ENSMUSG00000085439 Sp3os Atp5mc3 Hoxd10
Hoxd9 Prkra Gm22606 Pde1a ENSMUSG00000082494 ENSMUSG00000081801 Serping1 Slc43a1 Rtn4rl2 Or9m1b Or5d37 Mir6999 Mapk8ip1 Syt13 Alx4 Mir129-2 Mir129b Gm10801 Gm13872 ENSMUSG00000065683 Gm13874 Caprin1 Platr14 Depdc7 BB218582
Bdnf Fmn1 ENSMUSG00000085448 Scg5 Gm13973 ENSMUSG00000099470 Plcb2 Ccdc9b Knstrn Gm25857 Stard9 Ccndbp1 ENSMUSG00000081967 Frmd5 Ctdspl2 Mageb3 Eif3j1 ENSMUSG00000104603 Duoxa1 Spata5l1 Dut Fgf7 Itpripl1 ENSMUSG00000093203 Gm14011
Fbln7 Sirpa Adra1d ENSMUSG00000086831 4921508D12Rik ENSMUSG00000085709 Snap25 Ism1 ENSMUSG00000085071 ENSMUSG00000086450 Gm5535 Slc24a3 A930019D19Rik Cd93 Ninl Nsfl1c Tmem74b Id1 Foxs1 ENSMUSG00000089898 ENSMUSG00000083732 Gm14215 2310005A03Rik Ggt7 Aar2
ENSMUSG00000074629 Gm25129 Gm16751 Sgk2 Dbndd2 Pigt 1700025C18Rik Gm14437 Slc2a10 Gm11465 Ncoa3 Gm11464 Ptgis ENSMUSG00000083661 B4galt5 Tshz2 Mims2 ENSMUSG00000074521 Mtg2 Slc17a9 Tcea2 Pcmtd2 ENSMUSG00000098307 Gm38335 Sirpb1b
Cyp7b1 Cp Gm43674 Gm43671 Mannr Ccdc39 Gm43255 ENSMUSG00000054779 Gm5148 Gm29741 Gm37854 Mgst2 Gm10728 Gm20402 Lhfpl6 Gm42901 Gm43804 Gm5641 Tm4sf1 Erich6 Med12l Gm43570 Gm37488 Gpr149 Plch1
Ptx3 ENSMUSG00000103718 Gm25919 4930402C01Rik Mir15b Mir16-2 Nmd3 Sptssb Gask1b ENSMUSG00000102191 Glrb ENSMUSG00000056023 Ctso Asic5 Arhgef11 ENSMUSG00000093230 Rhbg ENSMUSG00000093390 Gm17146 Thbs3 Slc50a1 ENSMUSG00000086389 Efna4 ENSMUSG00000097004 Kcnn3
Chrnb2 S100a2 Gm42674 S100a4 Lce6a S100a10 Gm42464 Tnfaip8l2 Cers2 ENSMUSG00000093424 Setdb1 Gm37500 Plekho1 Gm43554 H2ac20 Gm20633 Lix1l Gm5544 Tent5c ENSMUSG00000053957 Ptgfrn Vangl1 ENSMUSG00000089916 Gm42682 Tspan2
Tspan2os Gm25009 Gm43256 Gm29560 Wnt2b ENSMUSG00000105355 Gm43709 Dennd2d Gm38271 Kcna3 Sypl2 ENSMUSG00000105961 Gm43097 ENSMUSG00000105371 Vcam1 Gm43109 Cdc14a Lrrc39 Agl 1700061I17Rik Mir137 ENSMUSG00000093000 ENSMUSG00000097311 ENSMUSG00000104178 Cnn3
Gm42928 Gm42929 Slc44a3 A730020M07Rik Gm43607 Ndst3 Arsj Gm43010 Rrh Gm9396 Lef1os1 Lef1 Cxxc4 Bdh2 Manba Adh4 Gm43725 Gbp7 Clca4b ENSMUSG00000105619 ENSMUSG00000105959 Ddah1 Gm16325 Ttll7 Gipc2
ENSMUSG00000097293 Ak5 Gm9423 ENSMUSG00000055216 Penk ENSMUSG00000085996 Gm11810 ENSMUSG00000086233 ENSMUSG00000082676 Gm11823 ENSMUSG00000086071 Ggh Nkain3 Coq3 1700025O08Rik Gm11915 Ankrd6 Mob3b ENSMUSG00000094959 ENSMUSG00000095871 Mir5123 Aqp7 Gm26049 Gm26084 Myorg
Il11ra1 Npr2 ENSMUSG00000092675 Trmt10b Trim14 Gm16731 Anks6 ENSMUSG00000087500 Msantd3 ENSMUSG00000086267 Zfp462 ENSMUSG00000073846 Svep1 Lpar1 Ptgr1 Gng10 Susd1 Mup6 Mup-ps16 Mup20 ENSMUSG00000085223 Orm2 Gm11216 Gm11228 ENSMUSG00000110373
Nfib Bnc2 ENSMUSG00000086413 Sh3gl2 Gm13282 ENSMUSG00000094498 Gm13283 Mir31 Gm12602 Junos Cyp2j9 Cyp2j5 Gm12852 Gm12705 Gm12798 Gm12718 Dhcr24 Ssbp3 Glis1 ENSMUSG00000092723 Echdc2 Foxd2 Foxd2os Cyp4a32 Lurap1
ENSMUSG00000028700 Gm12951 Tmem69 B4galt2 Gm12841 Ptprf Med8 Szt2 Elovl1 Gm12898 Ppih Ccdc30 Smap2 Gm23540 Hpcal4 Bmp8a Gm12926 ENSMUSG00000087307 Pou3f1 ENSMUSG00000098760 Fhl3 Gm12915 Ago4 Gja4 Gjb4
Nhsl3 Marcksl1 Mir8119 Serinc2 Snord85 Sdc3 Tmem200b Gm12992 Gm50475 Xkr8 Smpdl3b Gm13033 Zdhhc18 Gm29942 Cnksr1 Gm24362 ENSMUSG00000089199 Hspg2 Ece1 ENSMUSG00000078519 Pla2g2c Ubxn10 Fhad1 Dhrs3 Disp3
Pgd Ctnnbip1 Gm24381 Gm53001 Gm13091 Plekhg5 Rnf207 Gabrd C1qtnf12 Isg15 ENSMUSG00000105864 Abcb1b Gm5106 Elapor2 Gm15734 ENSMUSG00000085352 Magi2 4921504A21Rik Gm43680 Ptpn12 Gm18830 Gm42660 Gsap Fbxl13 Reln
Gm42509 ENSMUSG00000096832 Cdk5 Slc4a2 Asb10 Gm26648 ENSMUSG00000089475 Prkag2os1 Gm19088 Garem2 3110082J24Rik Adgrf3 Dpysl5 Khk Nrbp1 Gm9970 Fndc4 Gm43809 ENSMUSG00000081618 Gm43850 Gm43851 4930478P22Rik Cpz Evc Nkx3-2
ENSMUSG00000105136 Slit2 Adgra3 Gm42460 Sod3 Sel1l3 ENSMUSG00000106808 Gm40304 Dthd1 ENSMUSG00000097640 ENSMUSG00000106706 Apbb2 Uchl1 Uchl1os ENSMUSG00000085363 Kctd8 ENSMUSG00000093129 Ociad2 ENSMUSG00000107272 1700019F05Rik Usp46 Lnx1 ENSMUSG00000085657 Chic2 Pdgfra
Igfbp7 ENSMUSG00000107232 Adgrl3 Ugt2a3 Gm6366 Afm Gm43090 Ppbp ENSMUSG00000088075 Ereg Gm19610 Parm1 Gm43039 Cxcl9 ENSMUSG00000060183 Gm2673 Mir6415 Fam47e Stbd1 Shroom3 Prdm8 Gm15777 Klhl8 Gm43855 Gbp11
Gm26519 Lrrc8d Gm26692 ENSMUSG00000105421 Evi5 Tmem271rt Slc26a1 Fgfrl1 Gm42595 Ulk1 Mn1 E130006D01Rik Gm43759 Gm22740 Acacb Ankrd13a Hspb8 Med13l Gm43068 Oas1a Morn3 AI480526 Setd1b Gm15751 Gm37939
Gm37415 Auts2 Vps37d Fzd9 Mir7034 Ephb4 Tfr2 Pcolce Pilrb1 Pilrb2 Gm43495 Psmg3 Gm26938 ENSMUSG00000097559 Zfp12 Eif2ak1 Ccz1 ENSMUSG00000093856 Cyp3a25 ENSMUSG00000104895 Cyp3a59 4930573C15Rik ENSMUSG00000057157 Gm15408 Gm42788
Medag Gm43598 Stard13 Gng11 Gm37883 Pon3 Samtor Gm4876 D830026I12Rik Cav1 Gm29591 Cped1 Gm42573 Fezf1 Wasl Ccdc136 ENSMUSG00000092956 Strip2 1700012C14Rik Plxna4os1 Gm13852 Mtpn Gm7492 D630045J12Rik Tmem178b
Gm26833 Ephb6 Gstk1 Fam131b Gm44284 Epha1 Gm44470 Arhgef5 Gm44731 Zfp282 Rarres2 ENSMUSG00000098536 ENSMUSG00000098749 ENSMUSG00000099068 Hoxa2 Hoxaas2 ENSMUSG00000085696 5730596B20Rik Gm29430 Hoxa6 ENSMUSG00000102373 Gm15573 Prr15 Wipf3 ENSMUSG00000108081
Scrn1 Crhr2 Mindy4 Pyurf Nap1l5 Gprin3 Ndnf Prdm5 ENSMUSG00000085689 A430010J10Rik Gm44130 Gm45051 Gm38114 Tmsb10 ENSMUSG00000107440 Vax2 Vax2os ENSMUSG00000098848 Dysf Gm44127 ENSMUSG00000081669 Nat8f5 Nat8f6 Nat8f2 Nat8f4
Pcyox1 H1f10 ENSMUSG00000106591 Gm44187 Aldh1l1 Gm44123 Iqsec1 Gm44002 ENSMUSG00000107397 Gm45217 Rbsn Adamts9 Frmd4b ENSMUSG00000107558 Gm44045 Itpr1 Gm44101 Oxtr Thumpd3 Gm43868 Gm43963 Gm43912 Rasgef1a Cacna1c Ninj2
Hdhd5 Gm44124 Cecr2 Gm44014 Tuba8 Usp18 Gm44148 Clec4a4 Clec4b1 Clec4a2 ENSMUSG00000107600 ENSMUSG00000107761 Cd9 ENSMUSG00000101162 9330179D12Rik Gm43635 Gm44190 Clec7a ENSMUSG00000107728 Ptpro Mgst1 Gys2 5330439B14Rik ENSMUSG00000087852 ENSMUSG00000087277
Gm15499 ENSMUSG00000085658 Fgfr1op2 Ints13 ENSMUSG00000107985 Lair1 Brsk1 Peg3 Usp29 ENSMUSG00000098657 2810047C21Rik1 Rnf225 Zbtb45 Kat6b-ps2 Obox4-ps1 Gm45510 Mir3100 Zfp296 Bcl3 Zfp114 Zfp111 Zfp108 ENSMUSG00000108360 Cadm4 Phldb3
Lipe 4732471J01Rik Tgfb1 Ltbp4 Gm44710 Fbxo27 Ryr1 Kcnk6 Dpf1 Zfp84 Zfp30 Clip3 Prodh2 Gapdhs Gm29439 ENSMUSG00000099536 ENSMUSG00000086184 Rhpn2 Tshz3 Gm30684 Gm44992 Gm18256 Prr12 Rpl14-ps1 Tulp2
Gm45808 ENSMUSG00000109632 Grin2d Tmem143 Syngr4 Emp3 Nav2 Atp10a Gm44937 ENSMUSG00000096893 Peg12 Gm44718 ENSMUSG00000108620 Mir6416 Gm44794 Tars3 Gm23042 Lrrk1 Ttc23 Synm Gm45102 ENSMUSG00000109021 Gm44688 Gm36633 1700011C11Rik
Gm5335 Rgma A730056A06Rik Akap13 Mfge8 Mir9-3hg Mesp2 Gm45203 Gm45206 Man2a2 Zscan2 Nmb Gm44967 Cpeb1 ENSMUSG00000109401 Hdgfl3 ENSMUSG00000085080 Fah Gm44704 Gm44996 Gm45222 ENSMUSG00000109037 Ccdc90b Gm44633 Aqp11
Omp ENSMUSG00000109149 Gm33882 Gm18943 Map6 Serpinh1 Gdpd5 ENSMUSG00000097974 ENSMUSG00000053360 Neu3 P4ha3 Coa4 Gm44545 ENSMUSG00000110239 Gm45548 ENSMUSG00000110195 ENSMUSG00000073985 Il18bp Or51r1 Trim12c Gvin1 Stk33 1700095J03Rik Trim66 Lyve1
ENSMUSG00000085049 Gm45614 Pde3b 4933406I18Rik ENSMUSG00000030664 Plekha7 Uqcrc2 Gm45112 Aqp8 Nfatc2ip Gm45141 Sult1a1 ENSMUSG00000082922 Gdpd3 Spn Zfp764 Zfp646 Bckdk Armc5 Rgs10 Inpp5f Hmx2 Gm16764 Bnip3 Gm45299
B4galnt4 Cdhr5 Syt8 Igf2 Tspan32 Osbpl5 Mrgpre Mir3105 Retn Lrrc8e Abhd13 Tnfsf13b Gm15353 ENSMUSG00000091443 Adprhl1 Gm45520 ENSMUSG00000084945 Gm37844 BB014433 Mrps31 Gm45453 Dkk4 Ido1 Plekha2 Gm45413
2310008N11Rik Gm45371 ENSMUSG00000109674 ENSMUSG00000109953 Purg Gm8291 Gm16793 ENSMUSG00000081316 Pdgfrl Mtnr1a Tlr3 Gm45542 ENSMUSG00000084954 Ccdc110 Snx25 Gm15634 Gm45253 Gm45481 Dctd Aga Spata4 ENSMUSG00000089708 Gm16179 Gm16178 Ddx60
Gm45418 Gm22324 Tll1 Marchf1 Npy1r Nat2 ENSMUSG00000087266 Gm22018 Zfp964 Lpar2 Gm25906 Fkbp8 Pde4c ENSMUSG00000077563 Mir7067 Ano8 Tmem221 Eps15l1 Gm45779 Mir7068 Rasd2 Gm45602 Gm39288 Hhip Gab1
Il15 Ndufb7 Gm45823 Il27ra Gm37352 Dand5 Gcdh Mast1 Neto2 Mir8109 Sall1 Gm45427 Ces1b ENSMUSG00000110524 Pllp Ccl22 Ccdc102a Mmp15 Csnk2a2 Gm31518 Ndrg4 Ces2c ENSMUSG00000089748 Slc9a5 Edc4
Lcat Cdh3 ENSMUSG00000060019 Gm45900 Hp Marveld3 Cog4 Sf3b3 Mlkl Gm24793 Syce1l Gm45733 Cdyl2 Hsd17b2 ENSMUSG00000110453 Irf8 Foxf1 ENSMUSG00000098560 Gm20406 Gm37497 Mvd Fanca Mc1r Gm15775 Agt
Sprtn Exoc8 Tsnax Pard3 Mir21c Gm11168 Gm10718 Jrkl Phxr4 Endod1 Zfp558 Gm7769 Icam5 Mir1900 Gm47079 ENSMUSG00000097439 Gm48303 Acp5 Pigyl Zfp872 1810064F22Rik Zfp599 Gm39307 Bmper Gm10701
Tbx20 Gm27163 Dcps Vwa5a Or8g54 Zfp202 Scn3b Gm48127 Gm48129 ENSMUSG00000111504 Mir100hg Gm28119 Arhgef12 C1qtnf5 Upk2 Gm47231 Gm47232 Gm24166 Mpzl2 Scn2b Tagln Cryab Hspb2 Gm25558 Zc3h12c
Cib2 Hykk Cspg4 Loxl1 Cd276 ENSMUSG00000103486 Gm5122 ENSMUSG00000111232 Smad3 Gm36033 Slc51b Mtfmt Pif1 Oaz2 Aph1c Gm17098 Gm22145 Gm18587 Lipc ENSMUSG00000097211 Tex9 Gm7265 Pygo1 Gm16551 Gm48677
Lysmd2 Gm47795 Gsta4 ENSMUSG00000087052 Filip1 Htr1b ENSMUSG00000111839 Lca5 Gm2109 Gm29164 Gm22830 Mthfs Zic4 Gm37477 Mir6386 Gm5370 Pls1 Dzip1l Tmem108 Acp3 Col6a6 Col6a5 Abhd14a Manf ENSMUSG00000090207
Tmem115 Gnai2 Slc38a3 Gm23856 4921523L03Rik Amigo3 Mir425 Dalrd3 P4htm Gm23034 Ccdc12 Gm42470 Trank1 Mir128-2 Trim71 Osbpl10 D730003K21Rik Cck Gask1a Gm47137 Zfp445 Gm47159 Gm14703 Kcnd1 Was
Porcn Xk Cybb Bcor AA414768 Maoa Elk1 ENSMUSG00000083290 Dock11 Slc25a43 ENSMUSG00000080896 Bcorl1 Mbnl3 Gpc4 ENSMUSG00000087365 Slc9a6 Fhl1 Arhgef6 Hmgb3 L1cam Lage3 ENSMUSG00000048709 Gm14748 Pdk3 Gspt2
Spin4 Msn Dlg3 Med12 Gm14848 ENSMUSG00000098262 Magee1 Rtl3 Lpar4 Brwd3 Hdx Pcdh19 Tspan6 Timm8a1 Rpl36a Tceal5 Fam199x Pwwp3b Gm15012 Tmem164 Il13ra2 Klf8 Bclaf3 Sh3kbp1 Nhs
Gm15201 Prps2 Asmt
